Candidiasis, Vulvovaginal
Homo sapiens, Harmonizome dataset DisGeNET Gene-Disease Associations

Link: https://www.disgenet.org/browser/0/1/0/C0700345
Set type: disease
Association: gene-disease associations curated from genetic association studies
Measurement: genetic association by data aggregation from genome-wide association and other genetic association studies

Genes (47):
ABCB1, AHR, AKR1A1, APCS, CD101, CDR2, CLEC7A, COX8A, CXCR3, CXCR4, DEFB4A, DEFB4B, ELK3, ELK4, GLA, GM2A, IDO1, IL17A, IL18, IL1B, IL1RN, IL22, IL4, IL6, IL9,
ITGA2B, ITGAM, ITGB2, LRRCC1, LTF, MBD2, MBL2, NLRC4, NLRP3, PSAP, PTPRH, RNASE7, S100A1, S100B, SCLT1, SH2D1A, SOCS2, SULT2A1, TBC1D9, TLR2, TNF, ZAP70
